Transcription factor: ZBTB43 (zinc finger and BTB domain containing 43)
Species: Homo sapiens
Database: ChEA3 tissue library, colon
Content: genes co-expressed with the factor in samples of this tissue

Co-expressed genes (300):
SNIP1, NOCT, ZNF674, FNIP1, KLHL15, NUP210L, ZBTB11, RBBP5, RSPH10B2, APPBP2, HELQ, GOLGA6A, TBC1D15, GPR156, SAMD8, DNAH17, GS1-124K5.2, DNAH10OS, SIRT1, CHRNA7, B3GALNT2, CCDC62, RLF, ANKRD42, FKBP14,
CPLX4, DNAH2, CD55, HIPK4, SCN11A, AC016831.6, RAB21, DIPK2A, DLX2, DNAH10, COL20A1, SPMAP1, MED17, ZCCHC8, RP11-147I3.1, GRK4, MSH4, SLC6A3, VHLL, TNFRSF10D, CCDC163, FBXO33, PPM1D, CATSPERD, KANSL1L,
FUT5, PYGM, ZFR2, TOR1AIP2, ASB10, SLC22A10, MEX3C, PDE12, FNDC7, ADCY10, INTS6, RP11-174O3.1, SPATA31G1, NEB, RPSAP52, SLC25A33, RP11-959F10.6, DNAI2, ING1, DRC11L, RP11-102M11.1, SLC7A5P1, SLC25A30, KRTDAP, WDR47,
ALLC, B3GNT4, YWHAQP7, ABL2, ANKRD26P1, TENT4B, RYBP, GPR157, SDE2, TEKT3, GARIN5B, C20orf173, RP4-791K14.2, AC024937.2, GOLGA6D, ADPRHL1, FBXO24, ZNF432, TMEM38A, SLC22A14, EFCAB5, FABP12, CRYBA1, PRXL2C, DCDC2B,
TTC41P, RYR1, IFNA2, FER, CCNB1IP1P1, KDM5B, RSPH10B, ARIH1, FAM47B, KPNA7, GTF2B, AP3B2, CFAP43, RP3-477O4.5, AMN1, SLC6A13, CTNNA1P1, CORIN, CNBD2, USP42, IFITM10, PAPOLG, CCDC127, FAM76A, SMG1P2,
RP11-849F2.7, WDR49, CFAP53, FBXW10, KLHL28, PARD6B, ANKRD62, SPATA31H1, SLC38A2, ZNF143, CEP44, PDCD6IPP2, SPINK8, AL590763.5, DDX3X, IFNA12P, RANBP6, SPATA22, SLC25A20P1, CCNT1, DDX6, BCO2, COQ10B, CTB-164L20.1, HOMER1,
RMND5A, SLC22A24, EEF1DP8, ZNF620, KLHL24, DBR1, ZNF286B, AC009487.6, ZMYM5, SLC5A5, OR2C1, SLC10A5P1, RBBP6, ZNF441, DIS3, RAET1L, OR4D2, PCF11, GAGE10, EVPLL, DRC9, DNTTIP2, PLD6, TAS1R1, ZNF430,
CEP170P1, IL31, TIPARP, PAPOLB, ZSCAN12P1, ZNF791, RP11-2C24.5, AC107982.4, RFPL3S, PRX, SEZ6, GUCY2D, ADAM5, LRRC8E, ZNF184, CFAP161, GNAT1, MAP3K15, CTB-60E11.11, DCDC2C, AP000438.4, IFNWP2, RNF148, RRP8, SPTY2D1,
PDZD9, HMGB3P26, CATSPERT, KCNT1, CCDC144CP, POLG2, TSC22D2, ZNF157, RHOT1P3, TWF1P1, STRN3, RRAGC, ZNF616, DAAM1, ZNF844, RP11-767N6.2, PCDHAC1, HRNR, LATS2, ZNF699, IL12RB2, VIRMA, KCNE4, AC090286.2, TXNL1,
CEP76, TUBB2BP1, SLCO1B7, HNRNPCP1, UBTFL6, RPL7P50, RP11-361M10.3, ZNF92, DNAJA1, ZNF597, IRGQ, RPS27P29, SREK1IP1, POLN, KANSL2, KRT18P17, RP11-342M1.6, LDHC, OTUD7B, BICD1P1, ZNF431, HBEGF, ZNF543, AFF4, GAPVD1,
NWD1, ZNF124, BAZ1A, STAG3L1, ARSK, ZNF557, ZNF555, CELF5, AP4S1, SLCO1B1, ZNF483, TAF4B, MARK2P17, NRDE2, GPN2, IRS2, IL17F, NUTM2F, CYP21A1P, RP11-723O4.3, PIGA, ZC3HAV1, ZNF560, VCPIP1, MOBP,
TEKT1, RP11-235E17.2, CTD-3105H18.14, ATP6V1A, PGBP, FAAP24, PALS1, MAP1LC3B2, AASS, ZNF669, CTSLP1, RP11-727F15.14, ZNF563, SBNO1, HSPD1P10, SNX16, MPHOSPH9, ZNF878, VN1R11P, RP11-792A8.1, CTRB2, TMEM239, KLHL40, MTPAP, CCSER1
